Organism: Homo sapiens
Source: ChEA3 tissue library, all tissues
Content: genes co-expressed with the factor in samples of this tissue

Co-expressed genes (300):
RP11-747H12.5, DNAAF2, CNPY1, CTD-2014N11.1, NEUROG3, LASP1NB, EN1, FOXA2, POLR3DP1, POLR1B, HSP90AA1, MROH9, SCB-64M4.1, LHCGR, SORCS3, BTBD9, LEO1, HOXA11, TRPV1, ZNF292, POU3F2, BNC2, RP5-1047A19.6, RP11-484L7.2, MARCKSL1,
POU3F3, POU3F4, TPSP2, TUBA1C, EBF3, KAT7, ZNF782, ASIC2, KPNA5, RP11-22B10.3, TREH, RP11-321E2.2, BASP1, KHDRBS1, PBX1, TMEM212, GPR62, VANGL2, ACBD7, TBC1D8B, SLC9A4, RP11-10G12.2, CTD-2015B23.2, PGM2L1, IL7,
OR4F13P, ZBTB20, KIF3A, CTXN2, SENP7, CCDC110, MIR9-1HG, SOX2, AUTS2, RP11-109N23.5, MAB21L1, ZNF343, NRXN1, RP11-367O10.1, QKI, FZD3, GINM1, FGFBP3, RP13-395E19.4, KRTAP26-1, HERC2P5, AC073065.3, AC069063.2, TUBBP2, FMO9P,
TMPRSS11F, HSP90AA2P, OPHN1, HERC2P8, WDR17, ELAVL2, MN1, HSPA1A, ELAVL4, C1QTNF9, RP11-570G20.1, CENPK, ATP5F1AP3, CDC14B, NXPH3, KIF1B, RP11-643G16.4, BNIP3P28, DDC, NHLH2, ZMIZ1, NCALD, CCT6B, AL354828.2, PITX3,
ANKRD20A7P, JUN, STMN1, H3-3A, HEY1, FAXC, MTND4P30, PRDM6, APOOL, RPL9, SULT1C2, ATP9A, HES1, FAM27D1, U2AF1, FSD1L, KRT18P20, CACNG7, IRAK1BP1, SEMA5B, DPP6, EFCAB11, PRR23C, CHL1, DCLK1,
ZNF536, LRRC4C, PKIA, GPR173, NAP1L6P, CASD1, HLA-DQB2, TMEFF1, TUBB2B, LSM11, SOX9, ELAVL3, ZNF423, LMX1A, SMAD9, L2HGDH, PTN, RPL37A, H4C3, GAP43, ATP6V1G2-DDX39B, PTCH1, SLC35E3, NPAS3, RP11-390M11.1,
GPM6A, ZNF503, SCN1A, SOX21, DENND2A, AC006026.1, FRMD4A, ELOCP33, CENATAC, SLC51A, DDX6, ZNF428, PEG3, FABP7, SPPL3, NKX6-1, RUFY3, CFAP300, ARMC10, APLF, MTATP8P2, SNAPC3, HSPE1, IRX2, SUMO2,
BRSK2, STOX2, TOX3, DZIP1, NRN1, CELF4, FOXN4, TMEM200C, STMN2, NNAT, MT-ATP8, NCAM1, FOLH1B, SHH, CHCHD3, SLC4A1APP1, ZNF618, SLCO1A2, PEG10, DPYSL5, HDIP1, BRINP1, TRIM67, RP11-39E3.5, CACNA2D1,
ITSN1, PBX3, GTF2IP1, DCLK2, GRIA1, FAM231D, NOS1AP, ONECUT2, MAP2, EDIL3, COL28A1, ZIK1P1, ZNF26, MSMO1, CCNB3P1, CTNND2, SPC25, ZNF663P, LRRC58, NEK5, NALF1, LRRD1, AC013470.6, AC016712.1, CAMTA1,
ASB18, FGF19, YPEL1, BEX3, ERC2, GPR157, RBM43P1, PCDH10, MSX1, TCEA1P4, PTPRO, TMSB10, ANKRD13B, ADGRL2, RP11-229P13.2, BTBD7P1, BEX5, TUBA1A, NOVA1, TVP23C-CDRT4, RUNX1T1, RP11-312J18.5, RP11-419L20.2, SCN3A, CHRNA7,
SPINK9, RP11-382A20.3, SMIM13, EXD2, PTPRD, TCEAL5, FGF9, ZCCHC12, DTX4, RNF5P1, PVRIG2P, RP11-1348G14.1, FLRT3, PEX26, PCDHA7, NREP, POU4F1, FAT3, FRMPD1, PXYLP1, EPHB2, AC092933.4, NR2F1, ZNF804A, MGC2752,
SREK1IP1, ID4, EPHB1, EMC3-AS1, MIDN, ATRX, AC005363.9, RPL23P10, TLK2P1, RP11-805F19.4, TRIB2, PSMD9, CADM4, CH17-260O16.1, SEPTIN3, CDON, SNX31, TMEFF2, CSNK1E, TMSB15B, SLITRK5, HES5, ACVR2B, RCN2, ZC2HC1A

Transcription factor: EN2 (engrailed homeobox 2)
